# abnormal caudal neuropore morphology

Organism: Mus musculus
Source: Mouse Genome Informatics, Mammalian Phenotype annotations of single-gene genotypes

any structural anomaly of the temporary opening at the extreme caudal end of the neural tube in early embryos; the posterior neuropore appears before the process of neural tube closure is complete

Genes whose perturbation gives this phenotype (3):
- Nr6a1 (nuclear receptor subfamily 6, group A, member 1): Nr6a1<tm1Coo>/Nr6a1<tm1Coo> PMID:11134352
- Axd (axial defects): Axd/Axd PMID:21262862; Axd/Axd<+> PMID:21262862
- Tulp3 (TUB like protein 3): Tulp3<hhkr>/Tulp3<hhkr> PMID:19223390

Further genes annotated to more specific terms (11):
- Aldh1a2 (aldehyde dehydrogenase family 1, subfamily A2)
- Arpc5 (actin related protein 2/3 complex, subunit 5)
- Csk (c-src tyrosine kinase)
- Grhl2 (grainyhead like transcription factor 2)
- Mgat1 (mannoside acetylglucosaminyltransferase 1)
- Msgn1 (mesogenin 1)
- Plxnb2 (plexin B2)
- Rab23 (RAB23, member RAS oncogene family)
- Sp8 (trans-acting transcription factor 8)
- T (brachyury, T-box transcription factor T)
- Tmem132a (transmembrane protein 132A)

Identifier: MP:0012544
Synonyms: abnormal posterior neuropore morphology
Parent terms: is a abnormal neuropore morphology
Child terms with annotated genes: incomplete caudal neuropore closure (13)
